Borderline personality disorder
Homo sapiens, Human Phenotype Ontology gene annotations

A personality disorder characterized by impulsive behavior and unpredictable, capricious mood. Affected individuals show a tendency to have outbursts of emotion and an inability to control these behavioral explosions. They generally experience an intense fear of abandonment or instability and also struggle with feelings of emptiness.

Identifier: HP:0012076
Synonyms: BPD; Emotionally unstable personality disorder; EUPD
Parent terms: is a Personality disorder

Genes with this phenotype in their diseases (3):
- FRYL (FRY like transcription coactivator): Pan-Chung-Bellen syndrome (OMIM:621049, 1/1)
- RORA (RAR related orphan receptor A): intellectual developmental disorder with or without epilepsy or cerebellar ataxia (OMIM:618060, 1/16)
- WAC (WW domain containing adaptor with coiled-coil): Facial dysmorphism-developmental delay-behavioral abnormalities syndrome due to WAC point mutation (ORPHA:466950, occasional)
